Organism: Homo sapiens
Source: Enrichr library GWAS Catalog 2025
Set type: genes mapped to variants associated with a trait
Resource: https://www.ebi.ac.uk/gwas

Genes (12):
APOE CTNND2 FRMD3 GARNL3 GNB5 GON4L IRF2 MYO7A PARVB PDLIM5 SPHKAP VPS36

Gene set: LEWY BODY DISEASE
